PD139639
Homo sapiens, Probes & Drugs

Targets (4):
- F13A1 (coagulation factor XIII A chain): covalent; biochemical pActivity 5.8
- TGM1 (transglutaminase 1): biochemical pActivity 5.42
- TGM2 (transglutaminase 2): biochemical pActivity 7.01
- TGM3 (transglutaminase 3): covalent
